Organism: Macaca mulatta
Source: Gene Ontology annotations
Aspect: biological process
Evidence codes: IEA electronic annotation

Genes annotated directly (2):
- QRFP (pyroglutamylated RFamide peptide): involved in, IEA
- SLC1A1 (solute carrier family 1 member 1): involved in, IEA

GO term: grooming behavior
The specific behavior of an organism relating to grooming, cleaning and brushing to remove dirt and parasites.
Identifier: GO:0007625
Synonyms: grooming behaviour
Parent terms: is a behavior
